PMC3921136-CIN-13-2014-021-s001.pdf-145-PAK1 PAK1
Homo sapiens, Enrichr library Rummagene kinases

Study: PMC3921136
Set type: gene sets mined from supplementary tables of open-access papers
Resource: https://rummagene.com/

Genes (67):
BUB1B-PAK6, PAK1IP1, PAK3, PAK4, PAK5, PAK6, PALB2, PALLD, PALM, PALM2AKAP2, PALMD, PAM, PAN2, PANK1, PANK3, PANK4, PANX1, PANX2, PANX3, PAOX, PAPLN, PAPOLA, PAPOLG, PAPPA, PAPPA2,
PAPSS1, PAPSS2, PAQR3, PAQR4, PAQR5, PAQR6, PAQR7, PAQR8, PARD3, PARD6A, PARD6B, PARD6G, PARG, PARK7, PARN, PARP1, PARP10, PARP11, PARP12, PARP16, PARP2, PARP3, PARP4, PARP6, PARP9,
PARS2, PARVA, PARVB, PARVG, PASD1, PASK, PATE1, PATL1, PATZ1, PAWR, PAX1, PAX2, PAX3, PLPPR5, PRKN, TENT2, TENT4B
